# WDR43

Organism: Homo sapiens
Source: miEAA, miRTarBase mature

microRNAs (3):
hsa-miR-16-5p, hsa-miR-877-3p, hsa-miR-30b-5p
